GO term: tRNA transcription by RNA polymerase III
Species: Drosophila melanogaster
Database: Gene Ontology annotations
Description: The synthesis of transfer RNA (tRNA) from a DNA template by RNA polymerase III (Pol III), originating at a Pol III promoter.
Identifier: GO:0042797
Synonyms: tRNA transcription from Pol III promoter; tRNA transcription from RNA polymerase III promoter
Parent terms: is a transcription by RNA polymerase III; is a tRNA transcription
Aspect: biological process
Evidence codes: IBA biological aspect of ancestor; IDA direct assay; IEA electronic annotation; IMP mutant phenotype; ISS sequence or structural similarity

Genes annotated directly (3):
- Trf (TBP-related factor): involved in, IDA PMID:23955442; IEA
- Polr3D (RNA polymerase III subunit D): involved in, IBA
- Tbp (TATA binding protein): involved in, IDA PMID:8943346; IDA PMID:9218440; IMP PMID:9218440; IEA

Genes annotated directly: involved in, ISS; IBA (4):
Polr2E, Polr2F, Polr2L, Polr3A

Genes annotated directly: involved in, ISS (6):
- Polr3B (RNA polymerase III subunit B)
- Polr1D (RNA polymerase I and III subunit D)
- Polr1C (RNA polymerase I and III subunit C)
- Polr2K (RNA polymerase II, I and III subunit K)
- Polr3K (RNA polymerase III subunit K)
- Polr2H (RNA polymerase II, I and III subunit H)
